DGIdb Drug Targets 2026
Organism: Homo sapiens
Source: Harmonizome
Sets of proteins targeted by drugs by data aggregation

GLPG-0259: MAPKAPK5
HIRUDIN: F2
GLPG-1205: GPR84
LAVENDUSTIN A: SRC, POLK, MAPT, VDR, EHMT2
COMPOUND 2 [PMID: 22911925]: BACE1
CHEMBL:CHEMBL43528: CYP2C19, CYP1A2, EHMT2
TETMYB DNA VACCINE: APC
TRICHLORFON: NFE2L2
BI 2536: PLK1
CHEMBL:CHEMBL552439: CYP2C9, CYP2C19, CYP2D6
DIAZIQUONE: CDKN1A, CSF2
SODIUM SELENITE: JUN
METHYLBENZETHONIUM: USP1
CHEMBL:CHEMBL1630: HPSE, ALB
ERGOCRISTINE: MAPT, EHMT2
  Ergotaman bearing benzyl, hydroxy, and isopropyl groups at the 5', 12' and 2' positions, respectively, and oxo groups at positions 3', 6', and 18. It is a natural ergot alkaloid. (Chemical Entities of Biological Interest Ontology, CHEBI_4821)
CHEMBL:CHEMBL34833: CASP2, USP1, AR
CHEMBL:CHEMBL591613: RAD54L, SMAD3, CYP2C19, CYP1A2, CYP2D6
CHEMBL:CHEMBL600862: HKDC1, BAZ2B
SB 243213: HTR2B, HTR2C, HTR2A
  An indolyl carboxylic acid that has formula C22H19F3N4O2. (Chemical Entities of Biological Interest Ontology, CHEBI_8980)
INO-1001: PARP1
ELZASONAN HYDROCHLORIDE: HTR1D, HTR1B
METHIOCARB: ESR1, NFE2L2
  A carbamate ester obtained by the formal condensation of the phenolic group of 3,5-dimethyl-4-(methylsulfanyl)phenol with the carboxy group of methylcarbamic acid. (Chemical Entities of Biological Interest Ontology, CHEBI_38508)
HTH-01-015: NUAK1
NU-7026: PRKDC
GLPG-1837: CFTR
GLPG-0555: JAK1
PK 11195: NR1I3, AR
ML169: CHRM1
PHENIDONE: RACGAP1
MELARSOPROL: PPIG
  A triazine that has formula C12H15AsN6OS2. (Chemical Entities of Biological Interest Ontology, CHEBI_6729)
